Gene set: CEBPB 26923725 Chip-Seq MACROPHAGESS Mouse
Species: Mus musculus
Database: Enrichr library ChEA 2022
Study: PMID:26923725
Set type: target genes near binding peaks of a transcription factor in ChIP experiments
Resource: https://maayanlab.cloud/chea3/

Genes (1450):
Rad50, Megf10, Kifap3, Cd300lb, Mgat3, Marcksl1, Ddi1, Tmem106a, Rnf2, Krcc1, Slc10a6, Wfdc8, Ablim3, Pigp, Nt5dc2, Gckr, Med24, Leap2, Cmtm7, Atp6v1e1, Ppp2r5b, Acap2, Spr, Mlycd, Cc2d2a,
Dcaf15, Nacad, Chtf18, Ndufc1, Ncaph2, Rac2, Rimbp3, Tmem123, Etfa, Wdr81, Arl5b, Ttbk1, Mier3, Fgd3, Myo1h, Kcnk2, Rnf103, Myoz2, Nherf2, Pcdh1, Dusp22, Nxf1, Ndufa9, Gtf3c5, Tesc,
Tarbp2, Ints7, Tm4sf19, Fas, Cpxm1, Mex3a, Spa17, Mboat2, Pomp, Ggta1, Get4, Cct3, Tnfrsf17, Alas1, Lnx1, Bcl6, Kdm1b, Cd47, Tmem203, Cnpy3, Diras2, Ptgr2, Cd70, Cldn11, Thoc3,
Plekhn1, Sult6b1, Adipoq, Dscc1, Prdm6, Mybphl, Zeb2, Pcdhga2, Usp36, Mcm10, Igf2bp1, Upk3b, Wdr91, Acot4, Rplp0, F12, Dhrs7c, Mmp25, Serpinf2, Igfbp2, Hivep1, Peli2, Map2k7, Srd5a2, Cntnap4,
Guca1b, Btg4, Tns3, Plekhh1, Nfxl1, Sft2d1, Rpp40, Plaur, Pfkl, Atf1, Ranbp3, Msra, Slc75a1, Bahd1, Fgf20, Wipi1, Thap7, Clcn7, Rcor1, Notum, C1d, Mkrn1, Magee2, Sorbs2, Pcnp,
Coro7, Ftmt, Arfip1, P2rx6, Irx6, Arl4c, Thada, Psmf1, Lipm, Myt1, Cd200, Pdxdc1, Zc3h7a, Fbxo3, Bcas3, Apoc3, Lrrc9, Hoxa2, Ino80, Spag7, Cnot2, Dmc1, Pip4k2a, Dlx3, Flrt1,
Acsbg2, Ryk, Adamts14, Frem2, Dnaja4, Oaz2, Ift70b, Tff1, Il17rc, Sdf2l1, Gnai3, Sec31a, Nps, Rassf6, Arhgap4, Ccdc9, Cdh5, Traf2, Mxd3, Fcgr2b, Map3k6, Rras2, Pif1, Spryd3, Snx20,
Arhgap31, Sh3glb1, Ssh2, Leprotl1, Magoh, Sv2a, Rbm22, Ciao1, Lect2, Myb, Gldn, Tmem79, Psmd3, Sqstm1, Tmem150c, Pgbd5, Dnajc17, Gp2, Nolc1, Adamts1, Adamts5, Kif2a, Dmpk, Ywhah, Sp2, Slc25a34,
Mmp12, Calcoco2, Zbtb8a, Slc35d3, Ptp4a2, Ralbp1, Arf6, Was, Trappc5, Mtmr4, Usp50, Tada3, Cmklr1, Mr1, Dbnl, Hsd17b11, Hsbp1, Kcns1, Zbtb7b, Gna15, Nrbp2, Fzd2, Zfhx4, Cyp11a1, Elavl1,
Dnali1, Ccr3, Fosl1, Topbp1, Klhl22, Ppp1r1a, Fam180a, Ccm2, Dtx4, Ets1, Kcnk16, SI, Dcun1d5, Mx2, Arhgef10, Wdr36, Gimap7, Adh7, Slc36a1, Sema7a, Rce1, Vamp1, Egr1, Ghdc, Rps6kb2,
Brpf1, Lpo, Fhad1, Uqcrc2, Lrrfip2, Pdzrn3, Clps, Tmem39a, Col4a1, Clcnkb, Ywhaz, Zkscan3, Ifngr2, Nkain4, Zdhhc24, Fbln1, Pf4, Ccny, Pak4, Farsb, Gpatch8, Lhfpl2, Apoa4, Skil, Il10rb,
Tmed10, Smndc1, Itih2, Ywhag, Ccdc90b, Utp15, Tnrc18, Cndp2, Fam53c, Cbr3, Aipl1, Shbg, Chmp1a, Gkn1, Trim36, Opn1sw, Tsc1, Cldn12, Atp13a1, Gpr25, Dnmt1, Pate2, Ahcy, Spns3, Wnt2b,
Haao, Glyr1, Stac2, Scfd2, Zc3h12c, Ly6g6f, Irs2, Neurl4, Pcbp4, Rhbdd2, Lamb2, Clstn3, Fam47e, Asprv1, Lsm6, Spire2, Dnajb5, Sh3tc2, Pkp2, Tram1, Liph, Ap1g2, Chia1, Nudt3, Ccdc57,
Tpsg1, Hspa12b, Mgll, Tbc1d10c, Plcb2, Arfgap1, Tmem38b, Fau, Arhgap23, Gata3, Arpc3, Olah, Fnta, Pxt1, Rpusd2, Dap, Arsi, Pnma1, Morc3, Zzef1, Vgll4, Pes1, Cd7, Bag3, Fhl2,
Hoxa6, Dgki, Mrpl4, Slc1a4, Pcid2, Pik3cg, Spink4, Dlat, Lrrn2, Tff2, Pou4f1, Mtmr3, Trib1, Cep170, Pptc7, Slc26a3, Kcnu1, Bop1, Med8, Adam22, Tbx21, Ncoa5, Ctnna3, Sf1, Eif4a2,
Nmur1, Slc25a38, Als2cl, Cgn, Cd79a, Nrip1, Rbm14, Cpt1a, Soat2, Cmtm8, Grap, Cldn7, Pros1, Mta3, Hsdl2, C1s1, Stk25, Ifi30, U2af2, Astn1, Gstm3, Nfkbie, Kri1, Hnrnph3, Tg,
Fam135a, Plcd1, Crygd, Il23a, Amigo3, Map4k2, Abi3bp, Has3, Rtbdn, Dlx1, Peli3, Sbf1, Rfng, Ghsr, B3gat3, Hdac9, Slc30a2, Clrn1, Slc35b2, Spg7, Wdr64, Kat5, Gp1ba, Tbcel, Lrrc17,
Dido1, Nob1, Atxn7l3, Capn11, Acot1, Wfdc1, Kank3, Morn4, Stra8, Gtf2h4, Serinc3, Tmem135, Atf7ip, Vps25, Cenpo, Rspo1, Tns4, Elp2, Dnajb13, Wdr46, Nceh1, Trio, Pigz, Drc2, Usp16,
Lmbrd2, Kpnb1, Trafd1, Ifnk, Rgs3, Kcnk6, Hnf1b, Hsd17b1, Npepps, Sae1, Nol7, Dock8, Wwp1, Mlxipl, Ttc27, Acsm1, Rtp2, Susd1, Rufy3, Gabpb1, Runx3, Eif3c, Tle4, Mrps21, Rpl32,
Fundc1, Ctnnbl1, Csnk1g1, Mrpl39, Mapk8ip1, Ankle2, Rbpms2, Dmxl1, Rxfp4, Pold2, Usp49, Asxl1, Clcf1, F10, Hhex, Hsd17b13, Myo1c, Ccdc152, Il1b, Cyth4, Gnrh1, Usp10, Cops7a, Slmap, Uhrf2,
Camk2g, Edn1, Spint4, Kdg4, Chrac1, Tmem92, Cldn1, Kpna1, Serp2, Cripto, Galntl5, Dlk2, Bmp6, Mcat, Rom1, Lpl, Mad1l1, Alg1, Masp1, Popdc2, Abcc5, Tbrg4, Tram2, Kcnj5, Pdzd9,
Atxn7l2, Camk2a, Nsmaf, Taf1d, Patz1, Tnk2, Hmgcs2, Nif3l1, Spata2, Tap2, Cep250, Tal2, Cks2, Ncoa4, Casp1, Ifna6, Pgk1, Sin3a, Prss33, Ubqlnl, Gsk3b, Rpsa, Lyg1, Prokr2, Cpsf4l,
Spo11, Raph1, Cse1l, Angel2, Atp6v1b2, Il2rb, Eef1d, Ubp1, Ssbp4, Nit2, Pdlim3, Prodh, Mmp8, Sspn, Aplf, Thsd4, Eri2, Trpc4ap, Rab20, Slc36a3, Pabpc4, Tmem190, Stx6, Polr3e, Itm2c,
Scnn1a, Steap2, Zfand6, Nrp2, Fth1, Tspyl5, Smyd5, Gpr137, Arhgap12, Gsr, Actl7a, Me1, Necab2, Lpp, Tcf7l2, Tcp11l1, Tert, Synpo, Tmed1, Nmd3, Ing1, Ly6g6d, Inpp4a, Ptx4, Nck1,
Trim66, Myo5c, Ppl, Exosc4, Ndrg1, Hipk1, Clic1, C1qc, Ccdc136, Dpp3, Bmp2, Xkr5, Kctd10, Gstm4, Slfn5, Hrk, Ccr5, Nxt1, Glce, Rcor2, Tmc1, Wfdc13, Agpat5, Nr6a1, Mettl9,
Fam76a, Coq6, Grpel1, Col7a1, Nr0b2, Clec9a, Mmp27, Ikbke, Aknad1, Tcea1, Tufm, Prss21, Ada, Il4, Prss8, Idi1, Txlnb, Ppfia4, Bmf, Ngdn, Stmn4, Creb3l3, Myl6b, Ifna14, Slc25a41,
Tmem50b, Tmem168, Mast3, Cryzl1, Coro1a, Trap1, Aire, Prpf40b, Gtf2e1, Acvr2a, Zswim6, Uqcrb, Rasa3, Ubqln1, Magix, Higd2a, Il7, Nat1, Ptgs2, Cdk15, Pde5a, Umod, Cel, F2, Mlxip,
Vangl2, Arpc2, Retnlb, Sema6b, Gimap5, Cd302, Ccdc3, Kif3b, Gjb3, Prg3, Sirpa, Rufy1, Afmid, Slc16a1, Gtf2h5, Ackr5, Gng2, Zp3, Steap4, Afg3l2, Nid1, Hpcal4, Tatdn2, Txndc11, Chgb,
Traf4, Nudt5, Sec63, Cacna1d, Tmod3, Xrn1, Klhl24, Veph1, Lrrc39, Sln, Olfm2, Mms19, Ttc29, Ccdc89, Pou2f3, Shq1, Kcnd3, Cln8, Dcaf10, Mdc1, Vamp5, Erich1, Prepl, Socs1, Clta,
Cxcr6, Pfn1, Aqp5, Amt, Rnf38, Hsp90b1, Gpr107, Mobp, Dcun1d2, Ccdc142, Kcnh4, Naa15, Sbk2, Casp4, Tex2, Cdk3, Ttll9, Creld1, Lztr1, Snx9, Gdi2, Gnmt, Nadk, Cygb, Magea1,
Cdk7, Rbm4, Ube2q1, Kcnip1, Dpy19l2, Dgkh, Gnl2, Elof1, She, Limd1, Bcan, Lbx1, Dusp6, Cyp17a1, Tlx2, Naaa, Ccdc50, Lonp1, Crem, Chit1, Myom3, Myoz3, Prdx3, Bcl2l13, Slc24a1,
Oplah, Tchp, Pds5a, Tnnt1, Ube2b, Vps11, Midn, Tug1, Scn3a, Efnb2, Tmem106b, Impa2, Gxylt2, Sar1a, Pigo, Capns2, Lipg, Cdkn2c, Srcin1, Isl2, Rab3d, Wdr26, Stk35, Gpatch3, Cdk2ap2,
Zc3h12a, Slc12a5, Atf3, Mmp21, Kdm2b, Smug1, Pip5k1c, Tacr2, Rassf10, Tjp2, Ubxn11, Cdh16, Dguok, Zbtb4, Bmp3, Dgkg, Ubxn2a, Mrap, Cbs, Fam170a, Kctd5, Mbtps1, Slco4a1, Glmn, Eif3d,
Lamc3, Iffo1, Rtkn2, Il1r1, Fam107b, Slc9a3, Vps33a, Ptpn13, Arhgef7, Nhlrc3, Lcmt1, Ubash3a, Atg9a, Tsen34, Atp1b2, Celf5, Bhlhe40, Pitx3, Tktl2, Mtpap, Atp6v1a, Ndufs8, Atf4, Dicer1, Parp3,
Fjx1, Prdm9, Ciita, Ehf, Ccdc112, Clec1b, Klf6, Slc22a12, Map4k1, Mboat7, Adam12, Tnfaip2, Zbtb8b, Gtpbp4, Ngb, Slc36a4, Pink1, Dab2, Ddi2, Pon3, Atp13a3, Emx1, Cmtm5, Ephb4, Akirin1, Smc1b,
Htt, Zhx1, Slc25a29, Aip, Eif2b5, Zbtb7a, Ovgp1, Slc22a5, Vcl, Lims1, Ctsk, Npb, Dclre1b, Pde4d, Cst11, Crebbp, Bsn, Grin1, Intu, Asah2, Rcan1, Tmem120a, Esrp2, Ankrd10, Cfb,
Hmox2, Gp5, Snf8, Tarm1, Frs3, Ak5, Ddr1, Dcaf12l1, Frat1, Nab1, Ddhd1, Bach1, Ccr8, Gmip, Parp14, Ttll12, Cope, Lmbr1l, Esrra, Slc25a15, Vsig2, Itga7, Nagpa, Tmem161b, Csf2,
Tbxas1, Galr1, Tmem81, Usp40, Cubn, Fbl, Pkd2l1, Anxa5, Hs6st1, Lrrk1, Vps72, Lsm2, Crlf1, Pgs1, Ddrgk1, Pfdn4, Kpna4, Aldh7a1, Srp9, Gdf3, Cbl, Tcirg1, Fbxl14, Cldnd1, Socs4,
Elfn1, Sec14l4, Syt2, Adprh, Mark3, Ankrd34a, Ggh, Rbp3, Mink1, Laptm4a, Spag9, Ankrd11, Cabp1, Aptx, Tnfsf13b, Hspb7, Eif2ak3, Cltc, Sec13, Dph1, Slc25a17, Slc9a4, Leprot, Dpm2, Ticam1,
Ttc9b, Cd80, Birc3, Fgfr2, Add3, Cimip2a, Dtwd1, Zc3h8, Phf2, Ushbp1, Senp3, Mpp7, Ncdn, Chmp1b, Dtnb, Zfyve16, Mmp13, Hs3st2, C2cd2l, Kbtbd4, Hemk2, Ezh1, Wdr37, Ttc23l, Angptl4,
Cpne5, Ephx1, Ripk1, Ehd1, Fbxo21, Fanca, Bnip1, Mat2a, Zbtb49, Lrrc32, Capn1, Mrpl11, Ruvbl1, Nat2, Slc38a1, Prss38, Tnfsf10, Tfdp1, Cck, Islr, Syde1, Efcab5, Aup1, Rftn1, Mul1, Fam13c,
Slc5a8, Runx1, Pcbp3, Baiap2l1, Shb, Pwp2, Lamp1, Osbp2, Tmem223, Pdik1l, Snx15, Cbll1, Cyp26b1, Timeless, Kcnj12, Hand1, Batf, Pou5f2, Lrig1, Alkbh3, Rnf112, Igf2r, Kcng4, Ppil2, Zscan12,
Clcnka, Metap2, Mtrf1l, Aurkb, Tnk1, Maml1, Cd164, Carhsp1, Tmf1, Glp1r, Stag1, Tpm1, Ghrl, Ptger2, Aldh18a1, Gtsf1, Phf13, Mcts1, Matn2, Slc26a5, Ube2l3, Mgam, Khsrp, Stk31, Cant1,
Rps6ka1, Oaf, Ssbp1, Exosc1, Srp14, Plekha5, Pacsin1, Socs3, Rph3a, Git2, Arhgef2, Lman1l, Pcdhgb2, Patl1, Rab5b, Dyrk3, Sik3, Sarnp, Med15, Mboat1, Cyp1b1, Acot2, Pdilt, Rfxap, Kcne4,
Kctd17, Xrn2, Rnf19b, Cdc45, Zdhhc21, Mus81, Nck2, Nanog, Clec1a, Mkx, Spdye4a, Angpt1, Foxo6, Notch1, Etv6, Rogdi, Pcdhga12, Smn1, Acvr1, Gnal, Phf19, Pcolce2, Mogat1, Mamdc2, Bst1,
Slc22a7, Akirin2, Cpz, Lpcat1, Malt1, Nkx2-6, Baiap2, Crtam, Ptgdr, Srebf1, Capn2, Fbf1, Aarsd1, Shmt2, Pex7, Gpr63, Mpv17, Ddx3x, Fam184a, Pla1a, Mmp17, Nmt1, Anxa2, Abi1, Mdga1,
Mfap2, Ltv1, Esyt2, Acot6, Rtp4, Rbm17, Sertad2, Clec10a, Eif3f, Cd300ld, Cnnm3, Irf6, Rho, Chmp6, Cbx7, Ifit3, Robo3, Fancg, Bin3, Med23, Cfl1, Pias3, Fahd2a, Haghl, Ifna13,
Prokr1, Mrpl43, Xkr9, Esd, Zfr2, Cln5, Etv5, Chrne, Plxnb1, Kif1c, Foxo1, Glipr2, F7, Adora1, Rbm47, Uts2, Rbx1, Snrpc, Slc26a7, Tmcc3, Lsg1, Slc46a2, Jmjd7, Klhl8, Thtpa,
Abcc8, Tnfrsf8, Nfkbiz, Dnajc22, Zdhhc23, Sytl1, Fbxw11, Mbd1, Ly6g5c, Ubxn1, Fblim1, Reg4, Psmd1, Hmx1, Kifc1, Lin28a, Golga3, Apeh, Kdelr3, Cd52, Pltp, Tmem72, Hira, Snapc2, Cd72,
Sil1, Enho, Ltbp3, Cd9, Rasgrp2, Nrap, Pml, Sfn, Vps18, Lrrc3b, Tm9sf3, Hdac7, Tex15, Utp3, Tbc1d16, Spock1, Cx3cr1, Dtnbp1, Pnpla6, Rxfp1, Smpd3, Naa50, Bbc3, Clec7a, Urod,
Sgpp2, Adamtsl4, Mphosph6, Proz, Fam174b, Stx18, Dnajc30, Lbp, Srpk1, Ankdd1b, Cct4, Klf1, Rhot2, Ica1l, Rap1b, Gpx6, Kcnk15, Pgbd1, Cblb, Myh10, Ubn2, Pkd1l2, Rnf7, B4galnt2, Cib4,
Ddx1, Cd63, Pfkfb3, Lbh, Tnfsf14, Dctn1, Rhob, Pacsin2, Slc7a6, Cckar, Rbm25, Ifne, B4galnt3, Duox1, Dpp9, Ube4a, Pparg, Olig1, Ctdsp1, Lyn, Txk, Ppp1r14c, Aspa, Ebna1bp2, Ccdc85b,
Rab26, Vps52, Snapc1, Cacna1i, Pdyn, Mst1, Tulp4, Kcnma1, Sp6, Cog8, Dnajc27, Hvcn1, Syt6, Flii, Stard8, N4bp2, Nop2, Mylk2, Pold4, Ptgis, Ap2b1, Ift57, Naa20, Crygn, Gosr1,
Samsn1, Mast2, Vasn, Pak1ip1, Ptpn6, Rtn4rl2, Btbd17, Tmprss9, Gem, Syt17, Hexa, Galnt2, Plcxd1, Rad54b, Rbm4b, Irgq, Cacng1, Pign, Glp2r, Gja1, Tmprss12, Cnih4, Atg2a, Mef2d, Pla2g4f,
Tgfbr2, Tmc4, Chad, Mpdu1, Nlrp12, Zbtb34, Cnnm2, Cdc16, Rpl31, Map3k8, Unc5b, Slc25a23, Ern2, Eif1ad, Rasd2, Gss, Leng8, Gpr157, Kdm1a, Jak3, Fxr1, Magohb, Taf3, Mov10, Arl5c,
Zp2, Rhoq, Cyfip2, Vwa1, Ccnl2, Rpl4, Jmy, St6galnac2, Clec3b, Stam2, Sf3b2, Cops2, Wfdc5, Pomgnt1, Hmga2, Actr3b, Il31, Slc2a7, Mapkbp1, Tctn3, Nol6, Nek4, Zhx3, Amotl2, Ddo,
Foxi1, Ap2m1, Vcan, Abhd3, Prkar2b, Bud13, Slc25a33, Carm1, Wdr75, Kif15, Slc25a35, Bcl2l10, Gstm2, Rusc2, Egr2, Spats2, Pou4f2, Camk2n2, Chchd10, Camk2n1, Sp100, Ap3d1, Mdm2, Cenpa, Sec14l3,
Actg1, Stoml2, Rpl27, Plek2, Lasp1, Trank1, Nde1, Tpd52, Tspyl4, Pank2, Pacsin3, P2rx2, Cnrip1, Camta2, Smad7, Nup210l, Ddah2, Kcnk12, Aldh1l1, Atm, Slc35b1, Gstm1
